Organism: Drosophila melanogaster
Source: Gene Ontology annotations
Aspect: molecular function
Evidence codes: IBA biological aspect of ancestor

Genes annotated directly (1):
- GC (gamma-glutamyl carboxylase): enables, IBA

Further genes annotated to more specific terms (72):
PH4alphaEFB, Oat, Got2, Tat, CG3556, CG18749, Cbs, sud1, CG11828, CG31013, Shmt, CG4174, Tdc1, Hph, PH4alphaNE1, Spt-I, Ogdh, FASN2, CG1486, PH4alphaNE3, Glyp, CG18231, CG11899, b, FASN3,
mal, Plod, apolpp, CG31524, Hacl, CG34345, amd, Gabat, CG18233, CG15864, PH4alphaNE2, CG18234, PH4alphaPV, CG31016, CG5618, Got1, CG15539, PH4alphaMP, Gad1, Tdc2, PH4alphaSG1, CG1983, Ddc, CG11241, CG5958,
Alas, Cralbp, CG1544, CG32199, Cth, Nfs1, PH4alphaSG2, Sply, CG8745, Hdc, Marc, FASN1, Kyat, CG33791, CG32201, CG9698, lace, CG1640, CG14721, CG6321, Gcat, CG8036

GO term: vitamin binding
Binding to a vitamin, one of a number of unrelated organic substances that occur in many foods in small amounts and that are necessary in trace amounts for the normal metabolic functioning of the body.
Identifier: GO:0019842
Parent terms: is a small molecule binding
Child terms with annotated genes: retinal binding (2); retinol binding (1); thiamine binding (1); thiamine pyrophosphate binding (5); phosphopantetheine binding (3); L-ascorbic acid binding (26); cobalamin binding (1); vitamin B6 binding (33)
